Organism: Homo sapiens
Source: ChEA3, ARCHS4 co-expression library
Content: the 300 genes whose expression follows the factor's most closely across public RNA-seq samples

Co-expressed genes (300):
POLI, P4HB, TIA1, CD164, SSBP2, MLLT11, NREP, SDF4, SOX11, ADRM1, LRRC59, NACC1, EIF4G1, RAB1B, RHOC, RAB5C, MGAT4B, TUBA1A, N4BP2L2, NUCB1, HDLBP, RRBP1, GNB2, TMED9, CENPB,
IRAK1, ZRANB2, FNBP1L, ZNF431, GIPC1, CCDC90B, TRAF7, MYO1C, BAZ2B, OR7D2, UPF1, DVL1, ATAD3A, GRINA, CLUH, PPP1R14B, PRKCSH, SLC39A7, ZNF254, PTPA, MARCHF6, BSG, NIBAN2, CLPTM1, NME2,
PRELID1, SEC61A1, PPIB, FZD3, ZNF713, ACTR6, PCYT2, GANAB, HDGF, CAPNS1, SZRD1, ZNF292, CARM1, U2AF2, CDC42EP1, STMN1, ARHGDIA, WDR1, CREB1, SLC27A4, TRIM73, TTC14, RCN2, PSMD3, ALDOA,
CLTB, MINK1, WSB1, IFT81, PPIP5K2, AKT1, CERS2, VARS1, ACTN1, ARF3, SLC4A2, EIF5A, PES1, PLEKHM2, GSTA4, ZNF667, AHCY, YKT6, TMSB15A, KIF1C, DDX5, TPD52L2, PRPF19, CDC42BPB, SNRPB,
BAG6, SND1, LAMP1, ATP1A1, TUBB6, NFE2L1, SCAF1, INF2, PKM, ZFP14, RANGAP1, TAOK2, ZNF382, ZNF891, ORC4, FAM221A, NOMO2, TTC3, CHMP4B, ZNF117, PCDHA4, RPS6KA4, PHB1, LMAN2, AP2M1,
APH1A, DNAJC5, KIAA2013, NELFB, MOGS, TMEM63B, INTS1, PRRC2A, LUC7L, SMARCD2, ZNF738, ODF2L, ZNF280D, ERF, SLC25A10, KATNBL1, ZNF708, SCRIB, MYH9, ZNF91, CALR, MRPL12, ARID1B, NECTIN2, DDOST,
PHIP, SMG5, PGAP1, ATAT1, TNFRSF12A, ZC2HC1A, ZSCAN30, PCDHA9, SCYL1, MYDGF, KLHL7, HNRNPUL2-BSCL2, SRM, ZC3H7B, CEP170B, PSMD2, UBE2M, ZNF43, LRRC49, FLII, LASP1, SH3GL1, NDST1, CELF2, RRN3P1,
AURKAIP1, NOVA1, ZNF665, ZNF566, S100A11, ZBTB8B, TCF23, LONP1, TBC1D9B, PNISR, PDIA4, RPL8, SURF4, SBF1, LMNB2, RPN1, GPR137C, ZDHHC15, RER1, LUC7L3, ARGLU1, SLC25A36, EIF3B, PFN1, KLF16,
ZNF793, HDAC2, HNRNPH1, GPX4, UGGT2, ZNF37BP, PGAP6, FURIN, EEF2, TFE3, MDH2, MBD5, ACTN4, NOC2L, ZNF737, RNF187, ATP6V0C, SCAI, RUFY2, TLN1, LDHAL6CP, PLOD1, RAB11FIP5, SLFN12L, LINC02210,
CLIC1, PLXNB2, MAP2K2, NOP9, MAZ, TBC1D32, FAM227A, GNG2, PIEZO1, AASDHPPT, EPM2AIP1, ANXA11, SANBR, CORO1B, PNRC2, PPP6R1, ALG10B, USP33, RCOR3, HIRA, GNA11, PSMD8, GATAD2A, BCAR1, ZNF273,
MFN2, ABHD18, TRIP10, RAD23B, AP3D1, GCN1, TUT4, ESRRA, AP1B1, SART1, ZNF774, ARFGAP1, PLCB3, INPPL1, ZDHHC5, LHFPL5, SLC39A1, ZNF626, OAZ1, FLNA, ARF1, BCAP31, AKT1S1, KIR3DX1, TK1,
ZNF154, ATXN7L3, SLC25A1, SHPRH, STUB1, SLC2A4RG, MAP7D1, MED17, PLOD3, TNRC6B, HNRNPUL1, RAB35, BBIP1, POLR2E, ELAVL4, FCRL2, PYCR1, IFT38, SPATA6L, NHERF2, ZNF598, AP2S1, SUZ12P1, EPC1, AP1S1

Transcription factor: ZBED5 (zinc finger BED-type containing 5)
